leukocyte chemotaxis
Danio rerio, Gene Ontology annotations

The movement of a leukocyte in response to an external stimulus.

Identifier: GO:0030595
Synonyms: immune cell chemotaxis; leucocyte chemotaxis
Parent terms: is a leukocyte migration; is a cell chemotaxis
Child terms with annotated genes: leukocyte chemotaxis involved in inflammatory response (2); leukocyte chemotaxis involved in immune response (1); dendritic cell chemotaxis (1); macrophage chemotaxis (8); lymphocyte chemotaxis (2); granulocyte chemotaxis (14)
Aspect: biological process
Evidence codes: IBA biological aspect of ancestor; ISS sequence or structural similarity

Genes annotated directly (2):
- gpr183a (G protein-coupled receptor 183a): involved in, ISS; IBA
- gpr183b (G protein-coupled receptor 183b): involved in, IBA

Further genes annotated to more specific terms (21):
duox, pikfyve, yrk, cxcl8a, ninj1, cxcr3.2, nsmaf, mmp13a.2, mmp13a.1, csf1ra, itgb2, ch25h, srp54, cxcl8b.1, myd88, cxcr2, il1b, s1pr4, trim33, spint1a, pik3cg
